Organism: Homo sapiens
Source: Enrichr library Transcription Factor PPIs
Set type: proteins that physically interact with the named protein or belong to its complex

Genes (61):
CDK2 POLR1E CCND1 GRK5 IRS2 UBC CDK4 EIF3L CTCFL CHGB ESR1 SET IRS1 MED19 EP300 TAF1A POLR1A DLG4 TAF1C MAPK1 HDAC1 CTCF LEF1 ACTN4 MAD1L1
RRN3 MAPK3 MCRS1 TLE1 SUMO2 CREBBP CCNE1 RUNX2 ZMYM2 POLR1G PIK3CA KAT5 TCOF1 RB1 WDR70 YEATS4 GSK3B TAF1 CHD4 POLR1B CSNK2A1 MAPK14 TAF1B SMURF1 TBP
SUMO1 SIRT7 SH3KBP1 CCNB2 SMARCA5 SERPINH1 MYBBP1A MYC RBL2 CCNA2 TAF1D

Gene list: UBTF
